spondylometaphyseal dysplasia Megarbane-Dagher-Melike type
Homo sapiens, Alliance of Genome Resources disease annotations

A spondylometaphyseal dysplasia that has material basis in homozygous or compound heterozygous mutation in the PAM16 gene on chromosome 16p13.3.

Identifier: DOID:0112304
Synonyms: Chondrodysplasia, Megarbane-Dagher-Melki Type; Megarbane-Dagher-Melike type chondrodysplasia; Megarbane-Dagher-Melki type of spondylometaphyseal dysplasia; PAM16-RELATED CONDITION; SMDMDM; spondylometaphyseal dysplasia, Megarbane-Dagher-Melki type
Parent terms: is a autosomal recessive disease; is a spondylometaphyseal dysplasia; is a Facies; is a Multiple Abnormalities; is a Dwarfism; is a Developmental Disabilities
Evidence codes: IAGP association of genotype and phenotype

Associated genes (1):
- PAM16 (presequence translocase associated motor 16): implicated, IAGP
